# PD226326

Organism: Homo sapiens
Source: Probes & Drugs

Targets (4):
- RORC (RAR related orphan receptor C): biochemical pActivity 6.6
- KDM4E (lysine demethylase 4E): biochemical pActivity 5.2
- RAB9A (RAB9A, member RAS oncogene family): biochemical pActivity 6.2
- NPC1 (NPC intracellular cholesterol transporter 1): biochemical pActivity 5.65
